Relations of Homo sapiens ST8SIA1 in MSigDB transcription factor motif sets, through Pathway Commons

ST8SIA1 has its expression controlled by ESRRA; FOXO4; HMGA1; HSF1; LEF1; PAX4; SF1; SRY; STAT4; STAT5A; STAT6; TEF.